# triose-phosphate isomerase activity

Organism: Drosophila melanogaster
Source: Gene Ontology annotations
Aspect: molecular function
Evidence codes: IBA biological aspect of ancestor; IDA direct assay; IEA electronic annotation; IMP mutant phenotype; ISS sequence or structural similarity

Catalysis of the reaction: D-glyceraldehyde 3-phosphate = dihydroxyacetone phosphate.

Genes annotated directly (1):
- Tpi (Triose phosphate isomerase): enables, IMP PMID:17159148; IDA PMID:23641070; IDA PMID:27031109; IEA; 2 more

Identifier: GO:0004807
Parent terms: is a intramolecular oxidoreductase activity, interconverting aldoses and ketoses
